autosomal recessive hypophosphatemic rickets
Homo sapiens, GenCC gene-disease validity submissions

Identifier: MONDO:0017324

Genes (2):
- DMP1 (dentin matrix acidic phosphoprotein 1): supportive (autosomal recessive, Orphanet)
- ENPP1 (ectonucleotide pyrophosphatase/phosphodiesterase 1): supportive (autosomal recessive, Orphanet)
